# methylammonium transmembrane transporter activity

Organism: Gallus gallus
Source: Gene Ontology annotations
Aspect: molecular function
Evidence codes: IEA electronic annotation

Enables directed movement of methylammonium, CH3NH2, from one side of a membrane to the other.

Genes annotated directly (1):
- RHAG (Rh associated glycoprotein): enables, IEA

Further genes annotated to more specific terms (1):
AQP8

Identifier: GO:0015200
Parent terms: is a amine transmembrane transporter activity
Child terms with annotated genes: methylammonium channel activity (1)
